# Childhood-onset TK2-related mitochondrial DNA maintenance defect, myopathic form

Organism: Homo sapiens
Source: Orphanet rare diseases and associated genes

Associated genes (1):
- TK2 (thymidine kinase 2): disease-causing germline mutation(s), PMID:23230576

Identifier: ORPHA:730743
Parent terms: is a TK2-related mitochondrial DNA maintenance defect, myopathic form
